pseudoachondroplasia
Homo sapiens, Harmonizome dataset DISEASES Text-mining Gene-Disease Association Evidence Scores

An osteochondrodysplasia that has_material_basis_in mutations in the COMP gene which results_in short limb dwarfism. (Human Disease Ontology, DOID_0080047)

Set type: disease
Association: gene-disease associations from automated text-mining of biomedical literature
Measurement: association by text-mining

Genes (50):
COMP MATN3 COL9A2 COL9A3 COL9A1 ACAN THBS3 CALM3 CALM2 CALM1 COL2A1 MATN4 COL10A1 COL11A2P1 COL11A2 SON SLC26A2 LAX1 FMOD FGFR3 COL11A1 DCLK3 GALNS SDC3 DCN
P4HB TRIM47 ZBTB7A SOX5 NCAN MATN1 PPP1R15A DDIT3 SHOX GYPA BMP2 TNC SEMA3A CD47 IL32 CANX FSCN3 FSCN2 EIF2S1 HSP90B1 ILK GOLPH3 FSCN1 SPARC NOX4
